# fatty-acyl-CoA binding

Organism: Candida dubliniensis CD36
Source: Gene Ontology annotations
Aspect: molecular function
Evidence codes: IEA electronic annotation

Binding to a fatty-acyl-CoA, any derivative of coenzyme A in which the sulfhydryl group is in thiolester linkage with a fatty acyl group.

Genes annotated directly (2):
- ACB1 (long-chain fatty acid transporter): enables, IEA
- CD36_82100 (uncharacterized protein): enables, IEA

Identifier: GO:0000062
Synonyms: fatty-acyl-coenzyme A binding
Parent terms: is a acyl-CoA binding; is a fatty acid derivative binding
